Disease: Shift-Work Sleep Disorder
Species: Homo sapiens
Database: DisGeNET, curated associations
UMLS: C0751760
Class: Mental or Behavioral Dysfunction

Associated genes (5):
- AANAT (aralkylamine N-acetyltransferase): score 0.30; CTD; 1 papers
- CRY1 (cryptochrome circadian regulator 1): score 0.30; CTD; 0 papers
- NFIL3 (nuclear factor, interleukin 3 regulated): score 0.30; CTD; 1 papers
- RORC (RAR related orphan receptor C): score 0.30; CTD; 1 papers
- BHLHE40 (basic helix-loop-helix family member e40): score 0.30; CTD; 1 papers
